Organism: Rattus norvegicus
Source: MSigDB C2, Enrichment Map gene sets
Note: members projected from human orthologs

Genes (6):
- Tnf (tumor necrosis factor)
- Ccl12 (C-C motif chemokine ligand 12)
- Csf1 (colony stimulating factor 1)
- Mst1 (macrophage stimulating 1)
- Il1b (interleukin 1 beta)
- Mst1r (macrophage stimulating 1 receptor)

Pathway: BIOCARTA_MSP_PATHWAY
